# fumarate metabolic process

Organism: Candida parapsilosis CDC317
Source: Gene Ontology annotations
Aspect: biological process
Evidence codes: IEA electronic annotation

The chemical reactions and pathways involving fumarate, the anion of trans-1,2-ethenedicarboxylic acid, the diastereoisomer of maleate. It is a key intermediate in metabolism and is formed in the TCA cycle from succinate and converted into malate.

Genes annotated directly: acts upstream of or within, IEA (4):
- FUM12 (Fum12p)
- ADE13 (adenylosuccinase)
- ADE12 (adenylosuccinate synthase)
- ADE1 (phosphoribosylaminoimidazolesuccinocarboxamide synthase)

Identifier: GO:0006106
Synonyms: fumarate metabolism
Parent terms: is a dicarboxylic acid metabolic process
